Organism: Homo sapiens
Source: Rat Genome Database disease ontology annotations
Evidence codes: ISO sequence orthology

Genes annotated directly (2):
- TNF (tumor necrosis factor): ISO PMID:12943369
- IL10RA (interleukin 10 receptor subunit alpha): ISO PMID:25780042

Disease: labyrinthitis
An otitis interna which involves inflammation of the labyrinths.
Identifier: DOID:1468
Synonyms: labyrinthitides
Parent terms: is a otitis interna; is a Otitis
